# positive regulation of DNA-templated transcription, elongation

Organism: Xenopus tropicalis
Source: Gene Ontology annotations
Aspect: biological process
Evidence codes: IBA biological aspect of ancestor; IEA electronic annotation

Any process that activates or increases the frequency, rate or extent of transcription elongation, the extension of an RNA molecule after transcription initiation and promoter clearance by the addition of ribonucleotides catalyzed by a DNA-dependent RNA polymerase.

Genes annotated directly (4):
- supt16h (SPT16 homolog, facilitates chromatin remodeling subunit): acts upstream of or within, IEA
- ccnt2 (cyclin T2): involved in, IBA
- ccnt1 (cyclin T1): involved in, IBA
- ccnk (cyclin K): involved in, IBA

Further genes annotated to more specific terms (13):
- leo1 (LEO1 homolog, Paf1/RNA polymerase II complex component)
- tox4 (TOX high mobility group box family member 4)
- cdk13 (cyclin-dependent kinase 13)
- ell2 (elongation factor, RNA polymerase II 2)
- cdk9 (cyclin-dependent kinase 9)
- btbd18 (BTB domain containing 18)
- gtf2f1 (general transcription factor IIF subunit 1)
- wdr82 (WD repeat domain 82)
- ell3 (elongation factor RNA polymerase II-like 3)
- ocel1.2 (occludin/ELL domain containing 1 gene 2)
- cdk12 (cyclin-dependent kinase 12)
- cdc73 (cell division cycle 73)
- ell (elongation factor RNA polymerase II)

Identifier: GO:0032786
Synonyms: positive regulation of DNA-dependent transcription, elongation; positive regulation of transcription elongation, DNA-dependent
Parent terms: is a regulation of DNA-templated transcription elongation; is a positive regulation of DNA-templated transcription
Regulates: positively regulates DNA-templated transcription elongation
Child terms with annotated genes: positive regulation of transcription elongation by RNA polymerase II (13)
